mitochondrion (part 3 of 4)
Arabidopsis thaliana, Gene Ontology annotations

A semiautonomous, self replicating organelle that occurs in varying numbers, shapes, and sizes in the cytoplasm of virtually all eukaryotic cells. It is notably the site of tissue respiration.

Identifier: GO:0005739
Synonyms: mitochondria
Parent terms: is a intracellular membrane-bounded organelle; part of cytoplasm
Child terms with annotated genes: mitochondrial envelope (438); mitochondrial matrix (160); mitochondrial protein-containing complex (109)
Aspect: cellular component
Evidence codes: EXP inferred from experiment; HDA high-throughput direct assay; IBA biological aspect of ancestor; IDA direct assay; IEA electronic annotation; IMP mutant phenotype; IPI physical interaction; ISM sequence model; ISS sequence or structural similarity; NAS non-traceable author statement; TAS traceable author statement

Genes annotated directly, continued:
- PECT1: located in, HDA PMID:14671022; HDA PMID:22923678
- ATERDJ2A: located in, HDA PMID:14671022; HDA PMID:28887381
- AT5G16930: located in, HDA PMID:22923678
- TIM44-2: located in, HDA PMID:14730085; HDA PMID:18385124; ISM
- NRP1: located in, HDA PMID:28887381
- AT2G03640: located in, HDA PMID:28887381
- MAP1C: located in, TAS PMID:15681659
- GR-RBP5: is active in, IBA | located in, IDA PMID:11972043; HDA PMID:17137349; HDA PMID:18385124; EXP PMID:26578708; 2 more
- AT3G16230: located in, HDA PMID:14671022
- AT5G54580 (RNA-binding (RRM/RBD/RNP motifs) family protein): located in, HDA PMID:21908688; IEA
- TIM10: located in, HDA PMID:14730085; HDA PMID:22923678; IDA PMID:25104724
- VPS35A: located in, HDA PMID:28887381
- GASA1: located in, HDA PMID:28887381
- AT5G55660: located in, HDA PMID:14671022
- CI51: located in, IDA PMID:12837548; HDA PMID:14671022; HDA PMID:22923678; IEA; 1 more
- TIM: located in, HDA PMID:14671022; HDA PMID:28887381
- FER1: located in, HDA PMID:22923678
- GSTU20: located in, HDA PMID:28887381
- CLPC1: located in, HDA PMID:14671022
- SYCO ARATH: is active in, IBA | located in, IDA PMID:10824085; IDA PMID:16251277; IDA PMID:21135240; IEA
- PIA1: located in, HDA PMID:28887381; ISM; ISS; IEA
- AT2G20420 (ATP citrate lyase (ACL) family protein): is active in, IBA | located in, IDA PMID:11743114; HDA PMID:11743115; HDA PMID:12492832; HDA PMID:14671022; 7 more
- SUR1: located in, HDA PMID:28887381
- AT2G07727: located in, HDA PMID:14671022; HDA PMID:15276431; HDA PMID:28887381; IEA; 2 more
- AT3G28520 (P-loop containing nucleoside triphosphate hydrolases superfamily protein): located in, HDA PMID:14671022
- ACT4: located in, HDA PMID:14671022
- AT3G55410: is active in, IBA | located in, HDA PMID:14671022; HDA PMID:22923678; IEA; ISM
- AT5G15980 (Pentatricopeptide repeat (PPR) superfamily protein): located in, NAS PMID:36423343; IEA; ISM
- ELF5A-3: located in, HDA PMID:28887381
- ALIS5: located in, HDA PMID:28887381
- AT4G01180: located in, HDA PMID:14671022
- GS2 (glutamine synthetase 2): located in, IDA PMID:15273293; IEA
- AT1G29310: located in, HDA PMID:15276431
- AT4G39690: located in, HDA PMID:14671022; HDA PMID:15276431; HDA PMID:22923678; ISM
- AT2G43780: located in, HDA PMID:14671022; HDA PMID:22923678
- HD2B: located in, HDA PMID:22923678
- AT3G03030: located in, IDA PMID:36438081
- AT5G08680: located in, IDA PMID:12681508; HDA PMID:14671022; HDA PMID:18189341; HDA PMID:18385124; 2 more
- pde191: located in, EXP PMID:21464319; IDA PMID:26152711; IEA; ISM
- CDC25: located in, HDA PMID:21908688; ISM
- AT4G28060: is active in, IBA | located in, HDA PMID:14671022; IEA
- NDB3: is active in, IBA | located in, IDA PMID:12972666; IEA; ISM
- AT1G26460: located in, HDA PMID:14671022; IEA; ISM
- PREP2: is active in, IBA | located in, IDA PMID:15827031; IEA; ISM
- NUDT3: located in, HDA PMID:28887381
- SAG24: located in, HDA PMID:28887381
- IVD: is active in, IBA | located in, HDA PMID:11743115; HDA PMID:14671022; IDA PMID:14764908; HDA PMID:17137349; 4 more
- AT2G26800: is active in, IBA | located in, IDA PMID:14764908; ISM
- ALAAT2 (alanine aminotransferase 2): located in, HDA PMID:17137349; HDA PMID:28887381; IEA; ISM
- GSTF3: located in, HDA PMID:28887381
- SDH3-2: located in, IDA PMID:12374303; IEA; ISM
- HCC1: located in, IDA PMID:21041373; ISM
- SDH5: is active in, IBA | located in, IDA PMID:11743114; HDA PMID:11743115; HDA PMID:14671022; HDA PMID:15276431; 1 more
- AT5G47030 (ATPase, F1 complex, delta/epsilon subunit): located in, IDA PMID:11743114; IDA PMID:12681508; HDA PMID:14671022; HDA PMID:15276431; 3 more
- TPS11: located in, HDA PMID:14671022
- LYM2: located in, HDA PMID:28887381
- AT5G40810: is active in, IBA | located in, HDA PMID:14671022; HDA PMID:22923678; ISM
- GAMMA CAL2: located in, IDA PMID:11743114; HDA PMID:11743115; IDA PMID:12837548; HDA PMID:14671022; 1 more
- AT1G72170: located in, HDA PMID:14671022; HDA PMID:15276431; HDA PMID:28887381
- AT1G20720: located in, HDA PMID:14671022
- DEG14: located in, IDA PMID:24719325
- AT1G75510: located in, HDA PMID:14671022
- LACS9: located in, HDA PMID:28887381; ISM
- FAB1B: located in, HDA PMID:14671022
- AT1G71695: located in, HDA PMID:28887381
- AT3G26782: located in, HDA PMID:14671022; IEA; ISM
- LON4 (lon protease 4): located in, IDA PMID:17478548; IEA; ISM
- EBS1: located in, HDA PMID:28887381
- AT4G32060 (calcium-binding EF hand family protein): located in, IDA PMID:26530087
- SYNC1: located in, IDA PMID:10824085
- AT2G33220: located in, IDA PMID:12837548; HDA PMID:14671022; HDA PMID:22923678; IEA; 1 more
- nad6: located in, HDA PMID:22923678; ISM
- PHB7: is active in, IBA | located in, HDA PMID:14671022; IDA PMID:17883375; HDA PMID:22923678
- RIP1: colocalizes with, IPI with PAP2 PMID:28478183 | is active in, IBA | located in, IDA PMID:11743114; HDA PMID:14671022; HDA PMID:15276431; IDA PMID:22566615; 4 more
- AT4G12590: located in, HDA PMID:15276431
- NQR: located in, HDA PMID:14671022
- MAB1: located in, IDA PMID:11743114; HDA PMID:11743115; HDA PMID:14671022; HDA PMID:15276431; 3 more
- AT3G62790: located in, HDA PMID:14671022; IEA
- MDH: located in, HDA PMID:14671022
- GCD1: is active in, IBA | located in, IDA PMID:23085019; NAS PMID:36423343; IEA
- NFU4: is active in, IBA | located in, IDA PMID:12553879; IEA; ISS PMID:15031412
- PDV2: located in, HDA PMID:28887381; ISM
- AT3G15140: located in, HDA PMID:21908688
- SHS1: is active in, IBA | located in, IDA PMID:21883554; ISM
- AT1G69250: located in, HDA PMID:28887381
- AT2G07707: is active in, IBA | located in, IDA PMID:12606038; HDA PMID:14671022; HDA PMID:15276431; IEA
- BSM: located in, EXP PMID:21790815; IEA; ISM
- AR401 (S-adenosyl-L-methionine-dependent methyltransferases superfamily protein): located in, HDA PMID:28887381; ISM
- AT2G19680: is active in, IBA | located in, HDA PMID:22923678; HDA PMID:28887381
- FTSH11: located in, HDA PMID:14671022
- AT2G19080: located in, HDA PMID:14671022; HDA PMID:14730085; HDA PMID:22923678; HDA PMID:28887381; 1 more
- AT5G02660: located in, HDA PMID:14671022
- HSP60: colocalizes with, IDA PMID:30289547 | is active in, IBA | located in, IDA PMID:11743114; HDA PMID:11743115; HDA PMID:12492832; HDA PMID:14671022; 5 more
- INVH: is active in, IBA | located in, IDA PMID:28945799
- LpxC2: is active in, IBA | located in, IDA PMID:21709257; IEA
- MEF14: located in, HDA PMID:14671022
- AAC2: located in, HDA PMID:14671022; HDA PMID:15276431; HDA PMID:22923678; ISM
- AT2G23790: located in, IDA PMID:35938694
- VAB1: located in, HDA PMID:28887381
- AT1G74350: is active in, IBA | located in, IDA PMID:19946041; IDA PMID:24506473; IEA
- AAC3: located in, HDA PMID:14671022; HDA PMID:22923678; ISM
- IREG3 (iron-regulated protein 3): located in, IDA PMID:33884692
- AT2G01970 (Endomembrane protein 70 protein family): located in, HDA PMID:28887381
- AT2G21160 (Translocon-associated protein (TRAP), alpha subunit): located in, HDA PMID:28887381
- AT5G06810: located in, HDA PMID:21908688; ISM
- LCBK2: located in, IDA PMID:18643979; IEA
- AT5G11770: located in, IDA PMID:12837548; HDA PMID:14671022; HDA PMID:22923678; IEA; 1 more
- AT5G51540: located in, IDA PMID:25732537; IDA PMID:28936218; IEA; ISM
- AT5G25450: located in, HDA PMID:14671022; ISM
- AT5G13430: located in, IDA PMID:12606038; HDA PMID:14671022; ISM
- CAM4: located in, HDA PMID:28887381
- BOU: located in, HDA PMID:14671022; HDA PMID:15276431; HDA PMID:22923678; ISM
- MORF1: colocalizes with, IPI with PAP2 PMID:28478183 | is active in, IBA | located in, HDA PMID:22923678; EXP PMID:25583991; IEA
- NFD6: located in, ISS; IEA
- AT5G39410 (Saccharopine dehydrogenase): located in, HDA PMID:14671022; HDA PMID:15276431
- AT1G09680: located in, HDA PMID:21908688; ISM
- AT1G68260: located in, HDA PMID:28887381
- AT4G10750: located in, HDA PMID:14671022
- PSD1: is active in, IBA | located in, IDA PMID:17449644; HDA PMID:22923678; IEA; ISM
- AT2G20410: located in, HDA PMID:28887381
- AT1G69840: located in, HDA PMID:28887381
- GCP2: located in, HDA PMID:14671022; ISM
- LpxC1: is active in, IBA | located in, IDA PMID:21709257; IEA
- ACO1: is active in, IBA | located in, HDA PMID:14671022; IEA
- LACS8 (AMP-dependent synthetase and ligase family protein): located in, HDA PMID:28887381; ISM
- AT1G67750: located in, HDA PMID:28887381
- LQY1: located in, HDA PMID:28887381
- AT2G21260: located in, HDA PMID:28887381
- GSR2: located in, HDA PMID:28887381
- ETFBETA: is active in, IBA | located in, HDA PMID:14671022; IDA PMID:14764908; ISM
- OXA1L: located in, TAS PMID:11148275
- AT1G30960 (GTP-binding family protein): located in, IDA PMID:29497438
- P4H5: located in, HDA PMID:28887381
- AT5G54890: located in, IDA PMID:23646912; IEA; ISM
- SUC1: located in, HDA PMID:28887381
- AT2G42310: located in, IDA PMID:12837548
- AT1G67350: located in, HDA PMID:28887381
- A/N-InvC: is active in, IBA | located in, IDA PMID:23135328; IEA; ISM
- AT1G55160 (WAS/WASL-interacting family protein): located in, HDA PMID:15276431; HDA PMID:22923678; IDA PMID:42018423
- AT2G07741: located in, TAS PMID:9039497; ISM
- ATBCAT-5 (branched-chain amino acid aminotransferase 5 / branched-chain amino acid transaminase 5 (BCAT5)): located in, IDA PMID:14764908
- AT3G27550: is active in, IBA | located in, IDA PMID:31359042; IEA
- SDH3-1 (succinate dehydrogenase 3-1): located in, IDA PMID:12374303; IEA; ISM
- AT1G76140: located in, HDA PMID:28887381
- PDS1 (4-hydroxyphenylpyruvate dioxygenase): located in, HDA PMID:14671022
- HAP6: located in, HDA PMID:15276431
- AT2G04410: located in, HDA PMID:28887381
- AT5G04860: located in, HDA PMID:14671022
- FUM2: is active in, IBA | located in, HDA PMID:11743115; HDA PMID:14671022
- CIB22: located in, IDA PMID:21035093; HDA PMID:22923678; IDA PMID:39981882; ISM
- AT2G30620: located in, HDA PMID:22923678
- AT5G50370: is active in, IBA | located in, HDA PMID:14671022; HDA PMID:15276431; HDA PMID:18385124; HDA PMID:22923678
- rpl16: located in, NAS PMID:36423343; IEA; ISM
- ACT7: located in, HDA PMID:14671022
- AT2G20940: located in, HDA PMID:22923678
- SERK4: located in, HDA PMID:28887381
- AOX2: is active in, IBA | located in, IDA PMID:11434463; ISM
- AT2G16360: located in, HDA PMID:28887381
- BIR6: is active in, IBA | located in, IDA PMID:20682769; ISM
- GAMMA CA3: located in, HDA PMID:11743115; IDA PMID:12837548; HDA PMID:14671022; HDA PMID:22923678
- UPL2: located in, HDA PMID:14671022; HDA PMID:28887381
- AT1G76400: located in, HDA PMID:28887381
- GR-RBP2: is active in, IBA | located in, IDA PMID:11743114; HDA PMID:11743115; IDA PMID:11972043; HDA PMID:14671022; 3 more
- AT1G72550: located in, HDA PMID:28887381
- GRP3S: located in, HDA PMID:28887381
- AT5G51740: located in, IDA PMID:28936218; ISM
- BRCA2B: located in, HDA PMID:14671022
- NTT1: located in, HDA PMID:28887381
- MORF6: is active in, IBA | located in, IDA PMID:11743114; EXP PMID:25583991; IEA
- AT1G75140: located in, HDA PMID:28887381
- SHD: located in, HDA PMID:14671022
- AT1G79010: located in, HDA PMID:11743115; IDA PMID:12606038; IDA PMID:12837548; HDA PMID:14671022; 3 more
- LHCB2.2: located in, HDA PMID:28887381
- AT2G05830: located in, HDA PMID:28887381
- AT2G46540: located in, HDA PMID:14671022; HDA PMID:15276431; HDA PMID:22923678
- PEX11D: located in, HDA PMID:15276431; ISM
- CAT1: located in, HDA PMID:14671022
- AT1G18680: located in, IDA PMID:30301773
- AT2G01250: located in, HDA PMID:28887381
- NAD-ME1 (NAD-dependent malic enzyme 1): is active in, IBA | located in, HDA PMID:14671022; HDA PMID:17137349; HDA PMID:28887381; IEA; 1 more
- AT1G53760: located in, HDA PMID:15276431; HDA PMID:22923678; ISM
- AT1G70190: located in, HDA PMID:14671022; ISM
- MSH1: is active in, IBA | located in, EXP PMID:12730382; IDA PMID:16169894; EXP PMID:16830098; IEA
- AT4G05590 (pyruvate carrier-like protein): is active in, IBA | located in, HDA PMID:14671022; IDA PMID:24842572; IEA
- IQD31: located in, HDA PMID:28887381
- AT1G80360: located in, HDA PMID:28887381
- ATCS: located in, HDA PMID:11743115; HDA PMID:14671022; HDA PMID:17137349; HDA PMID:18385124; 4 more
- Cpn60beta2: located in, HDA PMID:14671022
- GDH2: is active in, IBA | located in, HDA PMID:11743115; HDA PMID:14671022; HDA PMID:17137349; HDA PMID:18385124; 3 more
- TIM13: located in, HDA PMID:14671022; HDA PMID:14730085; HDA PMID:22923678
- PKT3: located in, HDA PMID:14671022; IDA PMID:14764908
- AT5G53880: located in, HDA PMID:15276431
- LBD1: located in, HDA PMID:11743115; HDA PMID:14671022
- APC2: is active in, IBA | located in, IDA PMID:22062157
- DRT101: located in, HDA PMID:14671022; IDA PMID:36799458
- AT1G73230: located in, HDA PMID:28887381
- LNO1 (Nuclear pore complex protein): located in, HDA PMID:14671022
- FER4: located in, IDA PMID:19959254
- AT2G04039: located in, HDA PMID:28887381; ISM
- GSTU19: located in, HDA PMID:28887381
- AAE13: located in, IDA PMID:26836315; IEA
- SCAMP5: located in, HDA PMID:14671022
- FBA1: located in, HDA PMID:28887381; IDA PMID:29877633
- MTHSC70-2: is active in, IBA | located in, IDA PMID:11743114; HDA PMID:11743115; HDA PMID:14671022; HDA PMID:17137349; 3 more
- AT5G08660: located in, HDA PMID:14671022
- POLGAMMA1: located in, IDA PMID:16169894; IEA
- AT2G21640: located in, HDA PMID:12492832; HDA PMID:14671022
- BAC2: located in, IDA PMID:20172963; ISM
- AT5G19950: located in, HDA PMID:14671022
- OVA1: is active in, IBA | located in, HDA PMID:14671022; IDA PMID:16251277; EXP PMID:17433818; EXP PMID:9724821; 1 more
- RPS10: is active in, IBA | located in, NAS PMID:36423343; IDA PMID:7589523; IEA
- AT2G18330: is active in, IBA | located in, HDA PMID:22923678; ISM
- EMB2753: located in, HDA PMID:28887381
- EXPA1: located in, HDA PMID:28887381
- FC1: located in, EXP PMID:9346891; IDA PMID:9753778; ISM; IEA | is active in, IBA
- ATN1 (Protein kinase superfamily protein): located in, HDA PMID:14671022
- GUN5: located in, HDA PMID:14671022
- D-CDES: located in, IDA PMID:15720402; IEA
- D2HGDH (FAD-linked oxidases family protein): is active in, IBA | located in, HDA PMID:18385124; IEA; ISM
- AT5G64950: located in, IDA PMID:30059532; ISM
- AT1G74360: located in, HDA PMID:14671022
- AT2G03380: located in, IDA PMID:27994613; IEA; ISM
- SERK1: located in, HDA PMID:28887381
- AT5G50100: is active in, IBA | located in, IDA PMID:28724620
- COG0212: located in, HDA PMID:28887381
- AT2G04190: located in, HDA PMID:14671022
- HKL3: located in, IDA PMID:18481082; IEA
- CNX2: located in, ISS PMID:7890743 | part of, IDA PMID:23630326
- AT4G32360: located in, IDA PMID:13677469; IDA PMID:35046016; IEA; ISM
- AT2G23370: located in, HDA PMID:14671022; ISM
- NFD1: located in, IDA PMID:16698901; IEA
- ATSLY1: located in, HDA PMID:28887381
- MMZ2: located in, HDA PMID:28887381
- TRA2: located in, HDA PMID:14671022
- TRX2: located in, IDA PMID:20133584; IEA
- LCR68: located in, HDA PMID:28887381
- BCA4: located in, HDA PMID:28887381
- AT1G19290: is active in, IBA | located in, IDA PMID:24958715; ISM
- TOM20-3: located in, HDA PMID:14730085
- HSP81-2: located in, HDA PMID:17137349
- AOX1D: is active in, IBA | located in, IDA PMID:34367216; ISM
- AT1G58230 (binding protein): located in, HDA PMID:14671022
- VDAC1: located in, HDA PMID:11743115; HDA PMID:14671022; HDA PMID:15276431; IDA PMID:19326079; 4 more
- AT1G22660: located in, HDA PMID:14671022; IEA
- CRT1b: located in, HDA PMID:12492832; HDA PMID:14671022
- AT3G62460: located in, HDA PMID:14671022
- NUC-L1: located in, HDA PMID:22923678
- LSU2: located in, IDA PMID:36769138
- VDAC3: located in, HDA PMID:11743115; HDA PMID:12492832; HDA PMID:14671022; HDA PMID:15276431; 7 more
- AT1G71950: located in, HDA PMID:28887381
- SDH7: located in, HDA PMID:22923678; HDA PMID:15276431
- AT1G17350: is active in, IBA | located in, HDA PMID:14671022; IEA; ISM
- PLDALPHA1: located in, IDA PMID:10198096
- MTM1: is active in, IBA | located in, IDA PMID:17522887; IDA PMID:34434202
- AT4G23885: located in, HDA PMID:14671022
- AT1G79950: located in, HDA PMID:14671022
- MLP329: located in, HDA PMID:28887381
- AT4G23900: is active in, IBA | located in, HDA PMID:14671022
- AT1G20300: located in, HDA PMID:21908688; IEA; ISM
- AT5G64710: located in, IDA PMID:26711866
- RPD1: located in, IDA PMID:38364869
- GSTF5: located in, HDA PMID:14671022
- AT1G29880: is active in, IBA | located in, EXP PMID:11278923; IDA PMID:16251277; IEA
- PSRP3/1: located in, HDA PMID:28887381
- AT1G74790: located in, HDA PMID:28887381
- AT5G14210: located in, HDA PMID:14671022
- AT5G47455: located in, HDA PMID:21908688; ISM
- AT5G53920: located in, IDA PMID:26116422
- SEX1: located in, HDA PMID:14671022
- ALATS: located in, IDA PMID:16251277; IEA
- AT2G01600: located in, HDA PMID:28887381
- NDA1 (alternative NAD(P)H dehydrogenase 1): is active in, IBA | located in, IDA PMID:12972666; IDA PMID:14630960; IDA PMID:18703057; ISM
- atp8: is active in, IBA | located in, IDA PMID:12606038; HDA PMID:14671022; HDA PMID:15276431; IEA
- AT5G66860: located in, HDA PMID:14671022
- CDF1: located in, IDA PMID:16192270
- UPL1: located in, HDA PMID:14671022
- LpxD2 (Trimeric LpxA-like enzymes superfamily protein): is active in, IBA | located in, IDA PMID:21709257; IEA
- AT1G07030: located in, IDA PMID:31850005
- PRF5 (profilin 5): located in, HDA PMID:28887381
- AT2G12280: located in, HDA PMID:28887381
- AT4G17360: is active in, IBA | located in, IDA PMID:18628352; IEA; ISM
- PGK1: located in, HDA PMID:14671022
- PRORP1: located in, IDA PMID:20473316; IEA; ISM
- LpxK: located in, IDA PMID:21709257; IEA
- ATOZI1 (monopolar spindle protein (DUF1138)): located in, HDA PMID:14671022; HDA PMID:22923678
- AT2G41380: located in, HDA PMID:11743115; HDA PMID:14671022
- AOX1B: is active in, IBA | located in, HDA PMID:14671022; HDA PMID:22923678; ISM
- AT1G73180: located in, HDA PMID:28887381
- ALDH5F1: located in, HDA PMID:11743115; HDA PMID:14671022; HDA PMID:28887381
- CSP3: is active in, IBA | located in, HDA PMID:28887381
- SDHAF2: is active in, IBA | located in, IDA PMID:23036115; IEA; ISM
- AT2G27730: located in, IDA PMID:12837548; HDA PMID:14671022; HDA PMID:15276431; HDA PMID:18385124; 2 more
- AT1G11860: is active in, IBA | located in, HDA PMID:18385124; HDA PMID:25293756; IDA PMID:28866761; IEA; 1 more
- MLP328: located in, HDA PMID:28887381
- AT4G24200: located in, HDA PMID:14671022
- NFD5 (pentatricopeptide (PPR) repeat-containing protein): located in, NAS PMID:36423343; IEA
- ftsh10: located in, IDA PMID:14630971; HDA PMID:14671022; HDA PMID:22923678; IEA; 1 more
- AT1G67785: located in, IDA PMID:12837548
- NFS1: is active in, IBA | located in, HDA PMID:14671022; HDA PMID:17137349; EXP PMID:17417719; HDA PMID:22923678; 1 more
- AT1G07590: is active in, IBA | located in, HDA PMID:25293756; IEA; ISM
- ALDH12A1: is active in, IBA | located in, IDA PMID:11532180; HDA PMID:11743115; HDA PMID:14671022; ISM
- PSBR (photosystem II subunit R): located in, HDA PMID:28887381
- CRR28: located in, EXP PMID:15269332; IEA; ISM
- TUBG1: located in, HDA PMID:14671022
- TXR1: located in, HDA PMID:22923678; IDA PMID:36438081; IEA; ISM
- AT1G66260: located in, HDA PMID:28887381
- AT3G03100: located in, HDA PMID:14671022; HDA PMID:22923678; ISM
- ftsh4: located in, IDA PMID:14630971; HDA PMID:22923678; ISM
- AT5G06440: located in, HDA PMID:14671022; ISM
- CDA1 (cytidine deaminase 1): located in, HDA PMID:28887381
- AT1G74050: located in, HDA PMID:28887381
- LSU3: located in, IDA PMID:36769138
- PYRD: located in, HDA PMID:14671022; HDA PMID:22923678; ISM
- AT3G45770: is active in, IBA | located in, HDA PMID:14671022; HDA PMID:17137349; IEA; ISM
- CAS1: located in, HDA PMID:28887381
- PIN3: located in, HDA PMID:28887381
- ATP3: located in, IDA PMID:12681508; HDA PMID:14671022; HDA PMID:15276431; HDA PMID:22923678; 2 more
- ATPQ: located in, HDA PMID:11743115; IDA PMID:12681508; HDA PMID:14671022; HDA PMID:15276431; 3 more
- BIGYIN: located in, IDA PMID:18785999; IEA
- NDP1: located in, IDA PMID:26072661

Genes annotated directly: located in, ISM (2790):
AAE14, AAE3, AAE7, ABCA1, ABCA7, ABCB15, ABCB16, ABCB18, ABCE3, ABCG10, ABCG19, ABCG2, ABCG22, ABCG29, ABCG30, ABCG33, ABCG34, ABCG35, ABCG37, ABCG38, ABCG39, ABCG4, ABCG40, ABCI1, ABCI5,
ACA.l, ACX2, ADS1, ADS4, AGL105, AHG1, AHG11, AIG1, AL6, ALG3, ALKBH2, AMSH2, ANN5, AO, AOC4, APE1, APEM9, APK1A, APL, APRL7, ARGOS, ARL, ARV1, ARV2, ASB1,
AT1G01230, AT1G01240, AT1G01305, AT1G02020, AT1G02060, AT1G02160, AT1G02190, AT1G02320, AT1G02350, AT1G02360, AT1G02575, AT1G03106, AT1G03165, AT1G03340, AT1G03395, AT1G03440, AT1G04455, AT1G04555, AT1G04840, AT1G04895, AT1G04910, AT1G04985, AT1G05035, AT1G05085, AT1G05220,
AT1G05400, AT1G05450, AT1G05540, AT1G05730, AT1G05740, AT1G05783, AT1G06045, AT1G06090, AT1G06100, AT1G06120, AT1G06137, AT1G06148, AT1G06200, AT1G06270, AT1G06360, AT1G06515, AT1G06550, AT1G06580, AT1G06923, AT1G07025, AT1G07860, AT1G07885, AT1G07901, AT1G07902, AT1G07985,
AT1G08035, AT1G08120, AT1G08350, AT1G08645, AT1G09190, AT1G09483, AT1G09820, AT1G09932, AT1G09995, AT1G10150, AT1G10225, AT1G10280, AT1G10330, AT1G10657, AT1G10750, AT1G10880, AT1G10990, AT1G11060, AT1G11112, AT1G11170, AT1G11608, AT1G11655, AT1G11900, AT1G11940, AT1G12211,
AT1G12730, AT1G12805, AT1G13050, AT1G13143, AT1G13310, AT1G13410, AT1G13608, AT1G13609, AT1G13630, AT1G13760, AT1G14453, AT1G14470, AT1G14730, AT1G14890, AT1G15010, AT1G15680, AT1G15740, AT1G15870, AT1G15890, AT1G15900, AT1G16020, AT1G16170, AT1G16480, AT1G16515, AT1G16820,
AT1G16825, AT1G16830, AT1G16916, AT1G16945, AT1G17065, AT1G17285, AT1G17340, AT1G17500, AT1G17510, AT1G17630, AT1G17744, AT1G17940, AT1G17970, AT1G18320, AT1G18470, AT1G18485, AT1G18900, AT1G19394, AT1G19397, AT1G19565, AT1G19840, AT1G20070, AT1G20180, AT1G20230, AT1G20240,
AT1G20270, AT1G20360, AT1G20405, AT1G20470, AT1G20480, AT1G20683, AT1G20687, AT1G20800, AT1G20816, AT1G20875, AT1G20890, AT1G20923, AT1G21000, AT1G21323, AT1G21395, AT1G21400, AT1G21470, AT1G21528, AT1G21790, AT1G21950, AT1G22120, AT1G22160, AT1G22460, AT1G22510, AT1G22750,
AT1G22890, AT1G23450, AT1G23510, AT1G23570, AT1G23650, AT1G23680, AT1G23690, AT1G23780, AT1G23830, AT1G23840, AT1G23965, AT1G23985, AT1G24030, AT1G24148, AT1G24240, AT1G24265, AT1G24267, AT1G24388, AT1G24390, AT1G24475, AT1G24530, AT1G24545, AT1G24577, AT1G24800, AT1G24881,
AT1G25055, AT1G25150, AT1G25211, AT1G25300, AT1G25360, AT1G25420, AT1G25550, AT1G26180, AT1G26225, AT1G26290, AT1G26350, AT1G26500, AT1G26762, AT1G26773, AT1G26815, AT1G26970, AT1G27040, AT1G27290, AT1G27330, AT1G27350, AT1G27435, AT1G27490, AT1G27535, AT1G27580, AT1G27610,
AT1G27690, AT1G27820, AT1G27890, AT1G28005, AT1G28090, AT1G28180, AT1G28265, AT1G28375, AT1G28765, AT1G29418, AT1G29420, AT1G29430, AT1G29435, AT1G29450, AT1G29460, AT1G29470, AT1G29490, AT1G29500, AT1G29535, AT1G29540, AT1G29775, AT1G30170, AT1G30250, AT1G30260, AT1G30290,
AT1G30795, AT1G30880, AT1G31000, AT1G31040, AT1G31243, AT1G31270, AT1G31520, AT1G31772, AT1G31990, AT1G32225, AT1G32260, AT1G32575, AT1G32650, AT1G32975, AT1G33050, AT1G33055, AT1G33070, AT1G33102, AT1G33270, AT1G33350, AT1G33490, AT1G33500, AT1G33820, AT1G33830, AT1G33860,
AT1G33870, AT1G33890, AT1G33910, AT1G33930, AT1G33945, AT1G33950, AT1G33970, AT1G34042, AT1G34350, AT1G34440, AT1G34490, AT1G34560, AT1G34630, AT1G34640, AT1G34750, AT1G35030, AT1G35210, AT1G35215, AT1G35250, AT1G35255, AT1G35320, AT1G35353, AT1G35375, AT1G35500, AT1G35820,
AT1G35895, AT1G36078, AT1G36100, AT1G36272, AT1G36623, AT1G36745, AT1G36756, AT1G36920, AT1G36940, AT1G36942, AT1G37000, AT1G38790, AT1G39060, AT1G39070, AT1G40086, AT1G40090, AT1G40104, AT1G42080, AT1G43580, AT1G43600, AT1G43610, AT1G43720, AT1G43825, AT1G44000, AT1G44414,
AT1G44740, AT1G44890, AT1G44940, AT1G44941, AT1G45163, AT1G45165, AT1G45229, AT1G45248, AT1G45403, AT1G46336, AT1G46984, AT1G47265, AT1G47278, AT1G47389, AT1G47410, AT1G47485, AT1G47730, AT1G47770, AT1G47790, AT1G48070, AT1G48360, AT1G48405, AT1G48700, AT1G48725, AT1G48980,
AT1G48990, AT1G49000, AT1G49032, AT1G49110, AT1G49225, AT1G49405, AT1G49700, AT1G49790, AT1G49840, AT1G50080, AT1G50270, AT1G50290, AT1G50530, AT1G50740, AT1G50870, AT1G51240, AT1G51250, AT1G51355, AT1G51402, AT1G51720, AT1G52110, AT1G52155, AT1G52315, AT1G52325, AT1G52343,
AT1G52390, AT1G52550, AT1G52618, AT1G52710, AT1G52857, AT1G53040, AT1G53200, AT1G53360, AT1G53366, AT1G53380, AT1G53450, AT1G53542, AT1G53550, AT1G53885, AT1G53903, AT1G53950, AT1G54120, AT1G54217, AT1G54280, AT1G54420, AT1G54720, AT1G54730, AT1G54773, AT1G54820, AT1G54953,
AT1G55175, AT1G55535, AT1G55630, AT1G55675, AT1G55755, AT1G55800, AT1G55945, AT1G56105, AT1G56225, AT1G56270, AT1G56380, AT1G57540, AT1G57570, AT1G57600, AT1G58007, AT1G58225, AT1G58235, AT1G58265, AT1G58420, AT1G58766, AT1G59077, AT1G59453, AT1G59710, AT1G59865, AT1G59920,
AT1G60000, AT1G60160, AT1G60240, AT1G60995, AT1G61090, AT1G61190, AT1G61240, AT1G61320, AT1G61430, AT1G61562, AT1G61600, AT1G61900, AT1G61960, AT1G62085, AT1G62110, AT1G62250, AT1G62305, AT1G62421, AT1G62690, AT1G62850, AT1G62895, AT1G62920, AT1G62978, AT1G63060, AT1G63110,
AT1G63230, AT1G63250, AT1G63320, AT1G63400, AT1G63570, AT1G63615, AT1G63630, AT1G64310, AT1G64580, AT1G64680, AT1G65032, AT1G65050, AT1G65342, AT1G65346, AT1G65349, AT1G65425, AT1G65484, AT1G65486, AT1G65490, AT1G65500, AT1G65510, AT1G65550, AT1G66540, AT1G66890, AT1G67330,
AT1G67470, AT1G67540, AT1G67690, AT1G68140, AT1G68160, AT1G68230, AT1G68350, AT1G68430, AT1G68526, AT1G68680, AT1G68710, AT1G68780, AT1G68845, AT1G68862, AT1G68877, AT1G68930, AT1G68935, AT1G68960, AT1G69050, AT1G69160, AT1G69520, AT1G69526, AT1G69860, AT1G70120, AT1G70209,
AT1G70340, AT1G70360, AT1G70550, AT1G70590, AT1G70949, AT1G70990, AT1G71240, AT1G71420, AT1G71780, AT1G72175, AT1G72200, AT1G72240, AT1G72545, AT1G72620, AT1G72645, AT1G72700, AT1G73065, AT1G73340, AT1G73970, AT1G74035, AT1G74088, AT1G74140, AT1G74385, AT1G74458, AT1G74530,
AT1G74580, AT1G74630, AT1G74675, AT1G74750, AT1G74940, AT1G75000, AT1G75180, AT1G75590, AT1G75785, AT1G75945, AT1G76185, AT1G76190, AT1G76250, AT1G76280, AT1G76480, AT1G76590, AT1G76705, AT1G76740, AT1G76910, AT1G76960, AT1G76994, AT1G77405, AT1G77655, AT1G77765, AT1G77815,
AT1G77880, AT1G77910, AT1G78030, AT1G78172, AT1G78200, AT1G78476, AT1G78930, AT1G79120, AT1G79220, AT1G79390, AT1G79420, AT1G79540, AT1G79660, AT1G79780, AT1G80165, AT1G80200, AT1G80220, AT1G80540, AT1G80610, AT1G80700, AT1G80720, AT1G80865, AT1G80910, AT1G80980, AT2G01008,
AT2G01023, AT2G01035, AT2G01045, AT2G01175, AT2G01360, AT2G01379, AT2G01480, AT2G01554, AT2G01870, AT2G01920, AT2G02023, AT2G02026, AT2G02060, AT2G02497, AT2G02520, AT2G02525, AT2G02650, AT2G02750, AT2G02910, AT2G03180, AT2G03310, AT2G03565, AT2G03567, AT2G03690, AT2G03822,
AT2G03965, AT2G04137, AT2G04280, AT2G04340, AT2G04360, AT2G04378, AT2G04380, AT2G04900, AT2G05270, AT2G05645, AT2G05655, AT2G05752, AT2G05753, AT2G05760, AT2G05786, AT2G05915, AT2G06025, AT2G06105, AT2G06420, AT2G06565, AT2G06667, AT2G06908, AT2G07120, AT2G07200, AT2G07290,
AT2G07310, AT2G07599, AT2G07621, AT2G07625, AT2G07626, AT2G07628, AT2G07629, AT2G07632, AT2G07636, AT2G07637, AT2G07638, AT2G07641, AT2G07642, AT2G07643, AT2G07646, AT2G07648, AT2G07652, AT2G07654, AT2G07655, AT2G07659, AT2G07662, AT2G07665, AT2G07667, AT2G07669, AT2G07676,
AT2G07678, AT2G07695, At2g07695, AT2G07706, AT2G07714, AT2G07718, At2g07718, AT2G07719, At2g07719, AT2G07721, AT2G07722, At2g07722, AT2G07728, AT2G07739, At2g07739, AT2G07751, AT2G07772, AT2G07773, AT2G07775, AT2G07779, AT2G07783, AT2G07787, AT2G07795, AT2G07798, AT2G07806,
AT2G07815, AT2G07827, AT2G07835, AT2G09838, AT2G10025, AT2G10545, AT2G10602, AT2G10608, AT2G10615, AT2G10625, AT2G10930, AT2G10931, AT2G10955, AT2G10965, AT2G10970, AT2G11010, AT2G11015, AT2G11025, AT2G11215, AT2G11225, AT2G11270, AT2G11271, AT2G11405, AT2G11623, AT2G11626,
AT2G11773, AT2G11851, AT2G12170, AT2G12190, AT2G12405, AT2G12461, AT2G12905, AT2G12935, AT2G13275, AT2G13430, AT2G13463, AT2G13547, AT2G13550, AT2G13555, AT2G13660, AT2G13845, AT2G13905, AT2G13985, AT2G14265, AT2G14395, AT2G14700, AT2G14755, AT2G14765, AT2G14775, AT2G14800,
AT2G14810, AT2G14860, AT2G15000, AT2G15185, AT2G15280, AT2G15318, AT2G15327, AT2G15580, AT2G15590, AT2G15610, AT2G15670, AT2G15830, AT2G16015, AT2G16018, AT2G16385, AT2G16530, AT2G16580, AT2G16676, AT2G16810, AT2G16930, AT2G16980, AT2G17140, AT2G17300, AT2G17650, AT2G17710,
AT2G17940, AT2G17960, AT2G18200, AT2G18210, AT2G18270, AT2G18590, AT2G18685, AT2G18721, AT2G18830, AT2G18860, AT2G18876, AT2G18890, AT2G18938, AT2G18970, AT2G19146, AT2G19160, AT2G19280, AT2G19290, AT2G19420, AT2G19850, AT2G19960, AT2G20010, AT2G20060, AT2G20150, AT2G20250,
AT2G20390, AT2G20470, AT2G20500, AT2G20921, AT2G20970, AT2G21080, AT2G21090, AT2G21195, AT2G21200, AT2G21210, AT2G21220, AT2G21237, AT2G21520, AT2G21810, AT2G22060, AT2G22070, AT2G22426, AT2G22465, AT2G22510, AT2G22520, AT2G22530, AT2G22730, AT2G22807, AT2G22820, AT2G22940,
AT2G23348, AT2G23390, AT2G23440, AT2G23445, AT2G23680, AT2G23755, AT2G23987, AT2G24195, AT2G24535, AT2G24617, AT2G24680, AT2G24945, AT2G25125, AT2G25169, AT2G25215, AT2G25220, AT2G25409, AT2G25510, AT2G25735, AT2G25890, AT2G25990, AT2G26230, AT2G26360, AT2G26515, AT2G27160,
AT2G27229, AT2G27340, AT2G27507, AT2G27520, AT2G27610, AT2G27775, AT2G27930, AT2G28140, AT2G28426, AT2G28580, AT2G28690, AT2G29263, AT2G29310, AT2G29360, AT2G29370, AT2G29485, AT2G29628, AT2G29654, AT2G29790, AT2G29995, AT2G30430, AT2G30480, AT2G30615, AT2G30650, AT2G30660,
AT2G30700, AT2G30720, AT2G30760, AT2G30925, AT2G30942, AT2G31141, AT2G31290, AT2G31335, AT2G31700, AT2G31740, AT2G31930, AT2G31940, AT2G32090, AT2G32295, AT2G32487, AT2G33175, AT2G33200, AT2G33420, AT2G33680, AT2G33705, AT2G33760, AT2G33847, AT2G33855, AT2G34185, AT2G34190,
AT2G34224, AT2G34238, AT2G34270, AT2G34290, AT2G34330, AT2G34355, AT2G34360, AT2G34400, AT2G34580, AT2G34740, AT2G35130, AT2G35200, AT2G35345, AT2G35470, AT2G35480, AT2G35585, AT2G35730, AT2G35750, AT2G35820, AT2G35935, AT2G35965, AT2G36440, AT2G36815, AT2G37035, AT2G37100,
AT2G37195, AT2G37200, AT2G37320, AT2G37530, AT2G37610, AT2G37700, AT2G37890, AT2G37930, AT2G37975, AT2G38350, AT2G38365, AT2G38630, AT2G38646, AT2G38690, AT2G39000, AT2G39160, AT2G39355, AT2G39520, AT2G39620, AT2G39782, AT2G39790, AT2G39865, AT2G40095, AT2G40640, AT2G40711
